Relations of Homo sapiens KCNB1 in curated interaction databases, through Pathway Commons

KCNB1 interacts with AMIGO1 (BioGRID) [PMID 34137443]; AMIGO2 (BioGRID) [PMID 34137443]; AMIGO3 (BioGRID) [PMID 34137443]; CACNA1C (BioGRID) [PMID 31663850]; CACNA1D (BioGRID) [PMID 31663850]; CALM1 (BioGRID) [PMID 26487174]; CALM2 (BioGRID) [PMID 26487174]; CALM3 (BioGRID) [PMID 26487174]; DCAF6 (BioGRID) [PMID 36688959]; KCNB2 (BioGRID) [PMID 19074135]; KCNE5 (BioGRID) [PMID 26242757]; KCNG1 (BioGRID/HPRD) [PMID 8980147]; KCNG2 (BioGRID/HPRD) [PMID 10551266]; KCNG3 (BioGRID/HPRD) [PMID 11852086, 12060745, 19074135]; KCNG4 (BioGRID/HPRD) [PMID 12060745, 19074135, 26242757]; KCNH1 (BioGRID) [PMID 12060745]; KCNS3 (BioGRID/HPRD) [PMID 9362476]; KCNV1 (BioGRID/HPRD) [PMID 8670833]; KCNV2 (BioGRID/HPRD) [PMID 12060745, 34535971]; NEDD4L (BioGRID) [PMID 19953087]; PTK2 (BioGRID) [PMID 18615577]; PTPRE (BioGRID/HPRD) [PMID 10921884, 12615930]; SNAP25 (BioGRID/HPRD) [PMID 12403834]; SRC (BioGRID/HPRD) [PMID 12615930]; STX1A (BioGRID/HPRD) [PMID 12403834, 15518587, 22411134].
KCNB1 interacts with UCHL1 (BioGRID) [PMID 32120844]; VAPA (BioGRID) [PMID 29941597]; VAPB (BioGRID) [PMID 29941597]; ZNF579 (IntAct/BioGRID) [PMID 30021884].
KCNB1 is in a complex with KCNE1 (CORUM) [PMID 19219384]; KCNE2 (CORUM) [PMID 19219384].